Disease: brachydactyly type A1D
Species: Mus musculus
Database: Alliance of Genome Resources disease annotations
Description: A brachydactyly type A1 that has material basis in heterozygous mutation in the BMPR1B gene on chromosome 4q22.
Identifier: DOID:0110978
Synonyms: BDA1D; brachydactyly type A1, D
Parent terms: is a brachydactyly type A1; is a genetic disease
Evidence codes: IEA electronic annotation

Associated genes (1):
- Bmpr1b (bone morphogenetic protein receptor, type 1B): implicated via orthology, IEA based on BMPR1B (Hsa)
